Organism: Arabidopsis thaliana
Source: Plant Cistrome DAP-seq (O'Malley et al. 2016)
Assay: DAP-seq on PCR-amplified, unmethylated leaf genomic DNA
Peaks: 4583
Target rule: peak summit from 1,000 bp upstream to 200 bp downstream of the gene start

Genes with a peak near their start (1708):
AAE12, AATP1, ABA2, ABCC3, ABCG14, ABI1, ACA2, ACBP1, ACD32.1, ACHT4, ACR8, ACS2, ACS7, ACT12, AFB3, AGD8, AGD9, AGL103, AGL15, AGL18, AGL24, AGL61, AGL62, AGL86, AGO10,
AGO3, AGP27, AGP9, AGT3, AHP3, AIRP2, ALB3, ALDH2B4, ALE1, AP4.3A, APK3, APRL6, APRR2, APS2, AR401, ARABIDILLO-2, AREB3, ARFB1A, ARI8, ARK3, ARL, ARL2, ARR3, ARR7, ASHH1,
AT-HSFB2B, AT1G01500, AT1G01830, AT1G01840, AT1G02080, AT1G02290, AT1G02300, AT1G02610, AT1G02620, AT1G03040, AT1G03050, AT1G03365, AT1G03620, AT1G04000, AT1G04330, AT1G04660, AT1G05640, AT1G05740, AT1G05920, AT1G05950, AT1G06020, AT1G06149, AT1G06210, AT1G06440, AT1G06450,
AT1G06840, AT1G07120, AT1G07200, AT1G07300, AT1G07520, AT1G07650, AT1G08160, AT1G08165, AT1G08315, AT1G08670, AT1G09040, AT1G09812, AT1G09980, AT1G10090, AT1G10120, AT1G10610, AT1G11185, AT1G11820, AT1G12440, AT1G13000, AT1G13010, AT1G13195, AT1G13200, AT1G13230, AT1G13480,
AT1G13485, AT1G13520, AT1G13570, AT1G13605, AT1G13930, AT1G14040, AT1G14180, AT1G14518, AT1G15090, AT1G15240, AT1G15370, AT1G15450, AT1G15490, AT1G15970, AT1G16500, AT1G16930, AT1G17340, AT1G17570, AT1G18720, AT1G18810, AT1G18871, AT1G19010, AT1G19160, AT1G19170, AT1G19450,
AT1G19500, AT1G19600, AT1G19720, AT1G19930, AT1G19970, AT1G20360, AT1G20530, AT1G20550, AT1G20800, AT1G20810, AT1G20823, AT1G20910, AT1G21800, AT1G22110, AT1G22440, AT1G22460, AT1G23149, AT1G23150, AT1G23200, AT1G23270, AT1G23340, AT1G23700, AT1G24130, AT1G24310, AT1G24420,
AT1G24577, AT1G25320, AT1G25570, AT1G26180, AT1G26540, AT1G26610, AT1G26930, AT1G26970, AT1G27170, AT1G27250, AT1G27752, AT1G27900, AT1G28040, AT1G28090, AT1G28100, AT1G28160, AT1G28190, AT1G29160, AT1G29310, AT1G29370, AT1G29380, AT1G29520, AT1G30600, AT1G31430, AT1G31772,
AT1G32140, AT1G33475, AT1G33607, AT1G33830, AT1G34640, AT1G35375, AT1G36070, AT1G36350, AT1G36920, AT1G36925, AT1G36970, AT1G43680, AT1G44020, AT1G44674, AT1G45010, AT1G45170, AT1G45180, AT1G45332, AT1G45403, AT1G47310, AT1G48200, AT1G48210, AT1G48220, AT1G48530, AT1G48540,
AT1G48730, AT1G49470, AT1G49960, AT1G49990, AT1G50470, AT1G50980, AT1G51110, AT1G51200, AT1G51340, AT1G51355, AT1G51520, AT1G51538, AT1G52060, AT1G52820, AT1G53163, AT1G53430, AT1G53440, AT1G53660, AT1G53815, AT1G53820, AT1G54220, AT1G54230, AT1G54310, AT1G54460, AT1G54790,
AT1G55210, AT1G55265, AT1G55800, AT1G55950, AT1G56418, AT1G57610, AT1G57775, AT1G57790, AT1G58060, AT1G58070, AT1G58242, AT1G58400, AT1G58590, AT1G59453, AT1G60230, AT1G61000, AT1G61097, AT1G61240, AT1G61420, AT1G61890, AT1G62030, AT1G62045, AT1G62060, AT1G62070, AT1G62270,
AT1G62310, AT1G62350, AT1G62840, AT1G62880, AT1G63410, AT1G63510, AT1G63520, AT1G63580, AT1G63740, AT1G63820, AT1G63830, AT1G64180, AT1G64195, AT1G64235, AT1G64290, AT1G64295, AT1G64355, AT1G64700, AT1G64920, AT1G65032, AT1G65690, AT1G65810, AT1G66173, AT1G66430, AT1G66760,
AT1G67000, AT1G67360, AT1G67623, AT1G67720, AT1G67800, AT1G68140, AT1G68400, AT1G68430, AT1G68568, AT1G69250, AT1G69290, AT1G69420, AT1G69572, AT1G69790, AT1G69818, AT1G69990, AT1G70470, AT1G70581, AT1G70780, AT1G70782, AT1G70944, AT1G70960, AT1G70985, AT1G71690, AT1G71870,
AT1G72010, AT1G72410, AT1G72416, AT1G72700, AT1G72720, AT1G72840, AT1G72960, AT1G74010, AT1G74790, AT1G75800, AT1G76140, AT1G76190, AT1G76250, AT1G76590, AT1G76660, AT1G76910, AT1G76965, AT1G77020, AT1G77290, AT1G77400, AT1G77460, AT1G77480, AT1G77500, AT1G77560, AT1G78110,
AT1G78250, AT1G78865, AT1G78880, AT1G78882, AT1G78890, AT1G79030, AT1G79480, AT1G80120, AT1G80133, AT1G80140, AT1G80220, AT1G80245, AT1G80450, AT1G80810, AT1G80831, AT1G80870, AT1G80880, AT2G01023, AT2G01210, AT2G01275, AT2G01680, AT2G03250, AT2G03260, AT2G03270, AT2G03500,
AT2G03770, AT2G03780, AT2G05260, AT2G05294, AT2G05420, AT2G07687, AT2G11270, AT2G11462, AT2G12405, AT2G12461, AT2G13900, AT2G14270, AT2G14290, AT2G14830, AT2G14900, AT2G15292, AT2G15320, AT2G15440, AT2G15730, AT2G16019, AT2G16020, AT2G16200, AT2G17080, AT2G17110, AT2G17442,
AT2G17540, AT2G17650, AT2G18590, AT2G18780, AT2G19010, AT2G19360, AT2G19440, AT2G19572, AT2G19582, AT2G19610, AT2G19700, AT2G19710, AT2G20100, AT2G20450, AT2G20835, AT2G21080, AT2G21670, AT2G21680, AT2G22145, AT2G22345, AT2G22482, AT2G22520, AT2G22730, AT2G23321, AT2G23520,
AT2G23700, AT2G23780, AT2G23890, AT2G24230, AT2G24696, AT2G24700, AT2G24834, AT2G25220, AT2G25650, AT2G26030, AT2G26050, AT2G26380, AT2G26520, AT2G26600, AT2G26860, AT2G27360, AT2G27560, AT2G27650, AT2G28140, AT2G28310, AT2G28480, AT2G28580, AT2G28810, AT2G28870, AT2G29065,
AT2G29995, AT2G30115, AT2G30350, AT2G30362, AT2G30460, AT2G31820, AT2G31940, AT2G32110, AT2G32240, AT2G32280, AT2G32310, AT2G32487, AT2G32760, AT2G33170, AT2G34040, AT2G34080, AT2G34140, AT2G34186, AT2G34190, AT2G34200, AT2G34240, AT2G34290, AT2G34540, AT2G34585, AT2G34950,
AT2G35360, AT2G35540, AT2G35880, AT2G36200, AT2G36410, AT2G36550, AT2G36570, AT2G36780, AT2G36792, AT2G36916, AT2G36920, AT2G37100, AT2G38370, AT2G38830, AT2G39851, AT2G40070, AT2G40081, AT2G40110, AT2G40120, AT2G40290, AT2G40440, AT2G40480, AT2G40820, AT2G41250, AT2G41330,
AT2G41451, AT2G41550, AT2G41835, AT2G41905, AT2G42970, AT2G42975, AT2G43120, AT2G43160, AT2G43440, AT2G43945, AT2G44000, AT2G44130, AT2G44360, AT2G44660, AT2G44760, AT2G45300, AT2G45340, AT2G45434, AT2G45460, AT2G45820, AT2G46200, AT2G46630, AT2G47250, AT2G47960, AT2G48020,
AT2G48080, AT3G01310, AT3G01323, AT3G01750, AT3G01810, AT3G01960, AT3G02070, AT3G02400, AT3G02490, AT3G02770, AT3G02910, AT3G03550, AT3G03700, AT3G03726, AT3G04050, AT3G04855, AT3G04960, AT3G05320, AT3G05725, AT3G06090, AT3G06142, AT3G06390, AT3G06435, AT3G06455, AT3G06520,
AT3G06590, AT3G06620, AT3G07290, AT3G07320, AT3G07500, AT3G07540, AT3G08030, AT3G08600, AT3G08610, AT3G08620, AT3G10015, AT3G10120, AT3G10330, AT3G10350, AT3G11210, AT3G11230, AT3G11773, AT3G11860, AT3G11930, AT3G12470, AT3G13480, AT3G13580, AT3G13630, AT3G13740, AT3G13760,
AT3G13770, AT3G13820, AT3G13910, AT3G13930, AT3G14260, AT3G14730, AT3G15420, AT3G15430, AT3G16060, AT3G16280, AT3G16330, AT3G16530, AT3G16820, AT3G17155, AT3G17270, AT3G17490, AT3G17500, AT3G17550, AT3G17560, AT3G17800, AT3G18020, AT3G18640, AT3G19010, AT3G19030, AT3G19035,
AT3G19085, AT3G19100, AT3G20220, AT3G20898, AT3G21080, AT3G22022, AT3G22100, AT3G22275, AT3G22600, AT3G22620, AT3G22670, AT3G22800, AT3G22850, AT3G22968, AT3G22970, AT3G23420, AT3G24040, AT3G24420, AT3G24518, AT3G24535, AT3G24610, AT3G24700, AT3G25030, AT3G25120, AT3G25130,
AT3G25190, AT3G25233, AT3G25240, AT3G25610, AT3G25750, AT3G26040, AT3G26612, AT3G27025, AT3G27027, AT3G27050, AT3G27150, AT3G27330, AT3G27340, AT3G27590, AT3G27809, AT3G27835, AT3G28155, AT3G28243, AT3G28250, AT3G28310, AT3G28330, AT3G28540, AT3G29633, AT3G29636, AT3G30230,
AT3G30345, AT3G32036, AT3G32160, AT3G41761, AT3G43610, AT3G43833, AT3G44090, AT3G44280, AT3G44440, AT3G44820, AT3G44955, AT3G44960, AT3G45390, AT3G45525, AT3G46220, AT3G46240, AT3G46690, AT3G46875, AT3G46880, AT3G46990, AT3G47210, AT3G47400, AT3G47800, AT3G48060, AT3G48230,
AT3G48440, AT3G49650, AT3G49930, AT3G50120, AT3G50350, AT3G50380, AT3G50390, AT3G50650, AT3G50665, AT3G50800, AT3G50808, AT3G51070, AT3G51290, AT3G51620, AT3G51690, AT3G51720, AT3G52330, AT3G52900, AT3G53010, AT3G53950, AT3G54120, AT3G54270, AT3G54290, AT3G54410, AT3G54550,
AT3G54570, AT3G54780, AT3G55430, AT3G56480, AT3G56790, AT3G57120, AT3G57160, AT3G57640, AT3G57830, AT3G58210, AT3G58310, AT3G58370, AT3G58800, AT3G58880, AT3G58890, AT3G59040, AT3G59340, AT3G59350, AT3G59440, AT3G59570, AT3G59610, AT3G59620, AT3G60320, AT3G60680, AT3G61670,
AT3G61898, AT3G61950, AT3G62900, AT3G62970, AT3G63070, AT3G63240, AT3G63450, AT3G66652, AT4G00130, AT4G00270, AT4G00320, AT4G00955, AT4G00980, AT4G00985, AT4G01130, AT4G01455, AT4G01460, AT4G01593, AT4G01600, AT4G02100, AT4G02660, AT4G03230, AT4G03250, AT4G03440, AT4G03443,
AT4G03635, AT4G04180, AT4G04200, AT4G04650, AT4G04670, AT4G04750, AT4G04953, AT4G04972, AT4G05497, AT4G05540, AT4G07950, AT4G08270, AT4G09090, AT4G09130, AT4G09160, AT4G09360, AT4G09660, AT4G09950, AT4G09965, AT4G09970, AT4G11120, AT4G11440, AT4G11680, AT4G11690, AT4G12140,
AT4G12820, AT4G12830, AT4G12840, AT4G12850, AT4G13590, AT4G13690, AT4G13918, AT4G13990, AT4G14020, AT4G14090, AT4G14096, AT4G14250, AT4G14350, AT4G14380, AT4G14403, AT4G15630, AT4G15690, AT4G15790, AT4G15960, AT4G15990, AT4G16447, AT4G17250, AT4G17486, AT4G17720, AT4G17810,
AT4G17960, AT4G17990, AT4G18060, AT4G18220, AT4G18520, AT4G18840, AT4G18940, AT4G19160, AT4G19180, AT4G19200, AT4G19400, AT4G19410, AT4G19460, AT4G19590, AT4G19830, AT4G20040, AT4G20095, AT4G20760, AT4G20980, AT4G21700, AT4G21870, AT4G21880, AT4G22160, AT4G22212, AT4G22513,
AT4G22560, AT4G22730, AT4G22840, AT4G23340, AT4G23370, AT4G23380, AT4G23390, AT4G23530, AT4G24060, AT4G24110, AT4G24300, AT4G24310, AT4G24750, AT4G25433, AT4G25980, AT4G26483, AT4G26490, AT4G26675, AT4G26830, AT4G27435, AT4G27560, AT4G27885, AT4G27890, AT4G28770, AT4G28775,
AT4G28840, AT4G29033, AT4G29035, AT4G29100, AT4G29590, AT4G29600, AT4G29950, AT4G30330, AT4G30350, AT4G30940, AT4G31030, AT4G31100, AT4G31250, AT4G31265, AT4G31280, AT4G31360, AT4G31460, AT4G31695, AT4G32000, AT4G32290, AT4G32330, AT4G32600, AT4G32780, AT4G33160, AT4G33700,
AT4G34180, AT4G34270, AT4G34272, AT4G34280, AT4G34588, AT4G35380, AT4G35540, AT4G35720, AT4G35820, AT4G36032, AT4G36140, AT4G36660, AT4G36750, AT4G37080, AT4G37180, AT4G37550, AT4G37660, AT4G37690, AT4G37860, AT4G39230, AT4G39235, AT4G39630, AT4G39750, AT4G40045, AT5G01170,
AT5G01430, AT5G01440, AT5G01720, AT5G02330, AT5G02570, AT5G02760, AT5G03310, AT5G03640, AT5G04160, AT5G04170, AT5G04267, AT5G04550, AT5G04780, AT5G05010, AT5G05020, AT5G05985, AT5G06330, AT5G06470, AT5G06570, AT5G06610, AT5G06670, AT5G06730, AT5G07040, AT5G07170, AT5G07310,
AT5G07322, AT5G07360, AT5G07580, AT5G07790, AT5G07800, AT5G07810, AT5G07940, AT5G07980, AT5G08350, AT5G08480, AT5G09445, AT5G10020, AT5G10235, AT5G10278, AT5G10350, AT5G10750, AT5G10820, AT5G10830, AT5G11130, AT5G11220, AT5G11470, AT5G11475, AT5G11900, AT5G11990, AT5G12890,
AT5G13370, AT5G13760, AT5G13880, AT5G13917, AT5G14370, AT5G14495, AT5G14850, AT5G14860, AT5G14970, AT5G15660, AT5G15845, AT5G15940, AT5G16010, AT5G16450, AT5G16870, AT5G16880, AT5G17190, AT5G17270, AT5G17440, AT5G17840, AT5G17850, AT5G17980, AT5G18980, AT5G19110, AT5G19120,
AT5G19950, AT5G19960, AT5G20045, AT5G20120, AT5G21050, AT5G21090, AT5G21910, AT5G22090, AT5G22210, AT5G22555, AT5G22990, AT5G23350, AT5G23370, AT5G23400, AT5G23405, AT5G24155, AT5G25050, AT5G25240, AT5G25410, AT5G25840, AT5G25930, AT5G26090, AT5G26300, AT5G26620, AT5G26730,
AT5G27930, AT5G28052, AT5G33370, AT5G35525, AT5G35688, AT5G35970, AT5G36190, AT5G36930, AT5G37160, AT5G37474, AT5G37840, AT5G37960, AT5G38070, AT5G38310, AT5G38370, AT5G39410, AT5G39480, AT5G40530, AT5G40540, AT5G40855, AT5G40860, AT5G40960, AT5G40970, AT5G41310, AT5G41470,
AT5G41605, AT5G41612, AT5G41620, AT5G41685, AT5G42010, AT5G42360, AT5G42370, AT5G42570, AT5G42720, AT5G43390, AT5G43790, AT5G44306, AT5G44578, AT5G44720, AT5G44910, AT5G44990, AT5G45000, AT5G45540, AT5G45910, AT5G45920, AT5G46850, AT5G46874, AT5G47060, AT5G47170, AT5G48060,
AT5G48385, AT5G48465, AT5G48660, AT5G48710, AT5G48800, AT5G48970, AT5G48980, AT5G49320, AT5G49334, AT5G49350, AT5G49700, AT5G49800, AT5G49850, AT5G49900, AT5G50010, AT5G50011, AT5G50012, AT5G50120, AT5G50760, AT5G50860, AT5G50915, AT5G51570, AT5G51780, AT5G51920, AT5G52270,
AT5G52280, AT5G52882, AT5G53020, AT5G53451, AT5G53740, AT5G54580, AT5G54950, AT5G55100, AT5G55530, AT5G55580, AT5G55830, AT5G56040, AT5G56220, AT5G56365, AT5G56530, AT5G56745, AT5G56790, AT5G56890, AT5G57123, AT5G57130, AT5G57330, AT5G58120, AT5G58340, AT5G58610, AT5G58784,
AT5G58787, AT5G59110, AT5G59170, AT5G60270, AT5G60400, AT5G60470, AT5G60553, AT5G61190, AT5G61330, AT5G61412, AT5G61495, AT5G62576, AT5G62820, AT5G62890, AT5G63020, AT5G63930, AT5G64150, AT5G64190, AT5G64341, AT5G64342, AT5G64343, AT5G64500, AT5G64816, AT5G65445, AT5G65660,
AT5G66370, AT5G66500, AT5G66550, AT5G66607, AT5G66815, AT5G67090, AT5G67120, AT5G67170, AT5G67350, ATB' DELTA, ATBFRUCT1, ATCRT1, ATCSLC08, ATCTH, ATDAD1, ATGP4, ATH1, ATHM3, ATK2, ATL3, ATL4H, ATMPK13, ATMYC1, ATPK7, ATPMEPCRD,
ATS2, ATSERAT3;1, B120, B160, BAM3, BAS1, BBX13, BBX19, BBX26, BCA3, BCE2, BEL10, BGLU12, BGLU2, BGLU40, BGLU41, BG_PPAP, bHLH104, BKI1, BOB1, BRL1, BSK11, bZIP16, bZIP19, bZIP4,
bZIP5, bZIP68, BZIP9, BZO1, BZS1, C/VIF1, C2, CALS1, CAM2, CAND1, CB5-C, CBF4, CBSX5, CCB1, CCMH, CCP2, cdc2cAt, CDF2, CDPK6, CDPK9, CDS4, CEL2, CERK1, CH1, CHI,
CHR11, CHR38, CHX12, CHX18, CHX21, CID4, CIL, CKX6, CLE16, CLE44, CLE7, CLE9, CLPB2, CLPB4, CLPR1, CML38, CNGC14, CNGC15, CO, COI1, COL2, cpHsc70-2, CPK2, CPK6, CRF4,
CRF6, CRK1, CRK11, CRY2, CSDP1, CSLD2, CSN5A, CSY5, CUC1, CUL1, CW9, CYCA1;2, CYP51G1, CYP705A12, CYP705A30, CYP708A2, CYP71B12, CYP722A1, CYP84A4, CYP94B1, CZF1, DABB1, DAG1, DAR2, DAR7,
DBP1, DCL1, DGR1, DJ1A, DL1C, DMT2, DOF2, DRNL, DSEL, DTA2, DUF9, DWA2, EC1.2, ECIP1, ECT8, EDA16, EDA21, EDL3, EGY1, EHB1, EIF4A1, ELF3, ELF4, ELF4-L1, ELIP1,
ELO1, EMB1444, emb1997, EMB2217, EMB2279, ENDO3, ENDO5, ENGase85B, ENODL14, ENT4, ENT6, EPS1, ERD6, ERF4, ERF73, ERH3, ERL2, EXPA14, EXT12, EXT3, FAD2, FAP2, FAS2, FBH2, FIM1,
FIP1, FKBP13, FKD1, FLA13, FOLK, FRA8, FTIP1, FUT6, FZR2, GA2OX4, GA3OX3, GAE4, GAE6, GALT1, GATA23, GATA3, GAUT12, GBF6, GDCH, GGT1, GID1C, GL3, GLR2.2, GLR2.4, GLR2.7,
GLR2.9, GLTP2, GLU2, GLX1, GLX2-1, GolS4, GONST4, GPK1, GRF1, GRF3, GRP16, GS2, GSH1, GSL1, GSL11, GSTF10, GSTL1, GTL1, GUS1, GUT1, HA11, HAM1, HAM4, HAT3, HB22,
HB25, HDG1, HEB1, HEMA3, HEMG2, HIPP27, HISN6B, HLL, HMGB6, HSP18.2, HTA11, HVA22A, HVA22C, HXK3, HYH, IAGLU, IAR4, ICU2, IDD11, IDD7, IDN2, ILP1, IMPA-5, IMPA-7, IP5PII,
iPGAM2, IQD12, IQD14, iqd33, IRT3, ITN1, J8, KAB1, KAN2, KAT1, KICP-02, KINESIN-13A, KNAT5, KUP6, LAC13, LAC8, LBD15, LCR23, LCR29, LCR39, LCR47, LCR57, LCR84, LD, LHCB3,
LHT7, LigB, LOX5, LPPbeta, LRL1, LSH7, LSM6A, LUH, LUL4, LUP1, MAKR5, MAP65-7, MAPKKK5, MC1, MCA1, MCM5, MEE65, MEF7, MES7, MFP2, MIR166b, MIR166e, MIR166f, MIR167c, MIR169l,
MIR395d, MIR396b, MIR399a, MIR407, MIR822, MIR837, MIR849, MKK4, MLO10, MMD1, MOL1, MOT2, MP, MPK14, MRLK, MSL5, MSRA5, MT2A, MT2B, MUB1, MYA1, MYB0, MYB32, MYB47, MYB50,
MYB55, MYB69, MYB80, MYB82, MYB84, MYC4, MYR1, NAC005, NAC014, NAC024, NAC028, NAC047, NAC050, NAC052, NAC077, NAC101, NAS4, NAT7, NAT8, NdhL, NdhU, Nek7, NET2D, NF-YA3, NF-YA9,
NF-YC11, NHL25, NIP3;1, NKS1, NOL, NP3, NPC6, NRAMP1, NRAMP2, NRPD1A, NRT1.9, NST1, NUDT22, NUDX27, OEP16-3, OFP1, OFP17, OFP2, OLEO3, OMT1, OPS, OVA1, PAP1, PAP20, PAP25,
PARG2, PATL2, PDE135, PDE345, PDLP1, PEI1, PERK8, PFD6, PGDH, PGIP1, PGK1, PGSIP3, PHT1;5, PHT1;7, PHV, PHYE, PI4K GAMMA 4, PIF3, PIN3, PIN6, PIP1;5, PIP1B, PIP5K9, PIRL8, PKT3,
PLC5, PLDGAMMA1, PLDP2, PLIM2b, PLP3a, PLR1, PLT2, PnsB1, PnsB4, POR C, PP2-A1, PP2-A10, PP2-B12, PPC1, pPLAIIIbeta, PRA1.G2, PRK1, PRMT6, PSKR2, PSY1R, PTI1-4, PUB13, PUM18, PUP18, PUP2,
PUP5, PUX3, PUX4, PWP2, PXY, PYD1, PYL7, PYRB, RAB7A, RABA1b, RABA1d, RABG3B, RAD23D, RAD9, RALFL3, RBL14, REM22, RGE1, RGLG2, RHA1A, RHA2B, RHA3B, RIC6, RIP1, RLK4,
RLP24, RLP29, RLP48, RLP56, ROP9, ROPGEF2, RPK1, RPL12-B, RPS14, RPS2, RPT2, RPT5B, RPT6A, RR16, RRP41, RS31a, RTFL18, RTFL2, RUP1, SAC51, SAP130a, SARK, SC3, SCAB1, SCL30A,
scpl10, scpl20, scpl28, scpl29, SCR, SDH8, SDR5, SEC1B, SEOR1, SETH6, SEU, SEX1, SFP1, SFR2, SGR9, SHA, SHM7, SHP1, SIGA, SIP1, SKOR, SKS1, sks18, SLAH1, SLAH4,
SLD2, SLP3, SMAP2, SNAP33, SNRK2.2, SOG1, SON1, SP1L2, SPC98, SPDS1, SPH1, SPL15, SPL2, SPP2, SRF7, SSE1, STH, STN1, STP6, SUMO1, SUT4, SUVH9, SUVR1, SWEET9, SYP112,
SYP23, TAP38, TAPX, TAS3b, TBL26, TBL28, TBL32, TBL35, TBL36, TCP20, TCP4, TES, TET5, THY-1, Tic22-III, TIFY8, TLP-3, TLP1, TMKL1, TOC120, TOC132, TOC64-V, TOM20-3, TOPP6, TPR16,
TPS7, TRM14, TRN2, TT16, TTL1, U2.2, UBA1, UBC29, UBC31, UBC35, UBC6, UBL5, UBP16, UBP18, UGE3, UGT72E2, UGT73B3, UGT75B1, UGT78D3, UGT84B1, UMAMIT20, UNE12, UPL4, UTR2, VAMP713,
VAMP724, VAMP725, VDD, VLN4, VPS28-1, VPS35C, VPS60.1, WIP1, WLIM2b, WNK2, WNK4, WOX14, WOX4, WOX8, WRKY17, WRKY21, WRKY32, WRKY39, WRKY4, WRKY41, WRKY48, WRKY65, WRKY66, WRKY8, XCP1,
XERO1, XIF, XTH10, XYL4, YSL3, ZAT11, ZIGA4, ZIP7

Regulon: DOF4.7 binding targets
Family: C2C2dof
Product: DNA binding with one finger 4.7
GEO sample: GSM1925184
